Organism: Homo sapiens
Source: Human Phenotype Ontology gene annotations

Genes with this phenotype in their diseases (1):
- DSTYK (dual serine/threonine and tyrosine protein kinase): hereditary spastic paraplegia 23 (OMIM:270750, 4/4)

Phenotype: Premature graying of body hair
Identifier: HP:0004771
Synonyms: Premature greying of body hair
Parent terms: is a Premature graying of hair
